Organism: Mus musculus
Source: TFLink, small- and large-scale evidence

Targets (998):
Slc16a6, Hemk1, Ddt, Spag9, Srp68, Mfn1, Hdhd2, Wipf1, Ssbp3, Ndel1, Dmwd, Kif18b, Ciapin1, Lrrc8c, Atp6v1g1, Syt7, Agpat5, Hes6, Mgat1, Emc10, Susd1, Ttc21a, Opa3, Slc66a3, St3gal3,
Asb6, Gadd45a, Pyroxd1, Hsd17b2, Nlrp1b, Alkbh7, Rfc4, Trir, Tmem43, Mitf, Abca8b, Tmub1, Ddost, Tpcn2, B930094E09Rik, Ncbp2, Plk2, Klc4, Coq9, Mta2, Cspp1, Llgl1, Hsph1, Hmmr, Rragc,
Fam98c, Tmem135, Epn1, Hras, Psd4, Traf3, Cox7a1, Gatad1, Tmem229b, Wnt9b, Plscr1, Kmt5c, Prkag2, Phtf2, Tmem186, Ndufa1, Hspa4, Emp3, Prss36, Igsf8, Sgms1, Pum3, Nlrp3, Ptges2, Il16,
Nrbf2, Tnfaip3, Csrp1, Prmt9, Mon1b, Etfbkmt, Vps26a, Pus10, Shc1, Srcin1, Afg3l2, Rdh5, Nln, Rgs19, Rbm15, Ppm1g, Setd1a, Atp5mj, Galt, Brms1, Ptges, Ogt, Ppp2r3d, Thbs4, Nhlrc3,
Parvg, Pias3, Tmem169, Stard7, Vav3, Tmem87b, Hpdl, Rgs18, Stn1, Chp1, Mfsd6, Lactb2, Stat3, Acsl1, Tbpl1, Gsap, Mmp17, Rhoc, Zfp444, Hexb, Dnaja3, Card9, Rmnd1, Myo9b, Eva1c,
Upp2, Tfeb, Tas1r1, Fbxl13, Atp10d, Klf4, Trp53inp2, Mplkip, Eno1, Cetn1, Nmnat3, Tfcp2, Rbm27, Mrpl19, Hccs, Lzic, Dyrk2, Tma7, Irf1, Gata3, Ubxn2a, F10, Oas3, Fblim1, Fkbp15,
Mast3, 4931422A03Rik, Psen2, Calm2, Efcab9, Soat2, H1f4, Elovl6, Lmna, Ido2, Eef1b2, Vegfb, Dbi, Fut8, Nme1, Mrpl16, Uqcrc1, Ecsit, Trip4, Bccip, Cisd3, Impact, Dnaja1, Cic, Atf7,
Snapc2, Ranbp1, Wee1, Serp1, Gstm1, Igsf11, Sh3bp2, Yif1b, Cdk5rap1, Mdfic, Caskin2, Rcor2, Bcl3, Gm16253, Stk10, Asb15, Ccne1, Rasl11a, Tprn, Mrpl2, Mpg, Taf15, Zbed4, Tpra1, Adprm,
Cks1b, Tbc1d4, Slc49a4, Asf1b, Tifa, Msl2, Ampd2, Stom, Dph5, Tceanc, Ung, Itga4, Tdrd5, Pabpc1, Zfp770, Lrpap1, Aim2, Rps27l, Camta2, Sec11a, Rnf145, Dcun1d1, Calm3, Ppp2r5d, Nmbr,
Bub1, C5ar2, Lcp1, Dpy19l1, Ncoa2, Ppdpf, Ssbp2, Agpat4, Desi1, Ppp1r18, Tnk2, Cyb5r4, Pik3cd, Tmem268, Cmas, Cpeb3, Styxl1, Cers6, Bbs12, Nol9, Dbp, Usp46, Il13ra1, Ywhag, Rrm2,
Tiam1, Tmem42, Tgif1, Pafah1b2, Arhgap31, Qdpr, Tram2, Ddx50, Rasl11b, Slc7a7, Gpr35, Klhdc10, Ntaq1, Tmco4, Lst1, Luzp1, Ube2e2, Dedd2, Nudcd2, Cox5b-ps, Tomm20, C3, Lrp11, Arid4b, Phf5a,
Atxn2, Mmp27, Nek2, Parp10, Slc39a7, Atox1, Myo1c, Marchf5, Rps6ka1, Sema4d, Dmxl1, Stk4, Lsm8, Dcaf6, 4930503L19Rik, Nemp2, Aco2, Ggnbp1, Usp48, Nucb1, Mettl21a, Ak4, Comt, Ogdh, Slc33a2,
Trpm8, Orai1, Zbtb20, Hdhd5, Ip6k2, H2-DMa, Degs1, Kif1c, Mad2l2, Copg1, Zgpat, Amacr, Dcph1, Med26, Ggnbp2, Osgin1, Lrsam1, Utp14b, Akt1, Nr2c1, Peli1, Adsl, Dnttip2, Ccdc66, Atxn7,
Rbm47, Acox3, Phldb1, Gid4, Furin, Hectd2, 2310061I04Rik, Pxn, U2surp, Mrm1, Cd93, Sdha, Fam13a, Atxn7l3, Mpv17l2, Smyd3, Tnip2, Nxf1, Lfng, Src, Tbc1d5, Wsb2, Zfp101, Sigmar1, Hhat,
Cenpb, Eif4e, Eeig2, Nfkb2, Cul3, Snai3, Mtpap, Myef2, Cst3, Tnfaip2, Tcea2, Sat1, Wdfy2, Pmm2, Ppt2, Med31, Ttc7b, Kif17, Sik3, Ankrd40, Miip, Pdss1, Cacnb1, Zmym2, Stradb,
Rnd2, Hk3, Dnaja2, Ogfr, Fam193a, Mkx, Josd1, Ece1, Samtor, Stra6l, Cdk14, Pex11a, Hspa1l, Ndufb6, Steap3, Ubl3, Fdxr, Dis3, E2f2, Slc25a29, Marveld1, Myadml2, Wasf1, Ccdc51, Sun2,
Nfat5, Abhd12, Baz2a, Reep5, Hycc2, Tmem240, Ska3, Pkdcc, Ivns1abp, Rb1cc1, Mrps33, Gpcpd1, Churc1, Gna13, Mogs, Smarcc2, Ikbke, Ndufaf1, Irak4, Esyt2, Tgfbrap1, Ado, Zfp1006, Kremen1, Fcrl1,
Stard6, Sumo3, Hnrnpu, Stx11, Meis3, Vpreb1a, Hmgxb3, Havcr2, Ndufa5, Rnft2, Mrpl50, Ap5b1, Ap1g2, Vim, Ndufs6, Hnrnpc, Calm1, Junb, Ccdc127, Rad21, Coq10b, Parp16, Lrrc42, Hnrnpr, Mkrn1,
Nudcd1, Uck2, Zdhhc5, Zscan26, Drc8, Rcan3, Pes1, Eif4a2, Pfkp, Pus7l, Galnt9, Setd5, Mettl2, Fv1, Zhx2, Atrip, Ckap5, Tmod1, Jpt2, Npc1, Lrmda, Ndufb4, Mx2, Rps5, Wdr93,
Ap5s1, Kif2a, Atp5f1b, Exd1, C1qbp, Eif1ad, Acot8, Prkar2a, Tagln2, Unc50, Sh2d3c, Dsn1, Fasn, Gas7, Nostrin, Eml2, Znrf1, Selenoi, Pex5, Dhx8, Fbxo30, Pold4, Fgd4, Hcst, Uchl3,
Gatad2a, Sirpa, Tsen54, Ndufa3, Trf, Faah, Usp9x, Mettl23, Mafg, Acvr1, Capzb, Syncrip, 4930438A08Rik, Hoxa7, Jun, Prmt5, Rbm43, Kank2, Ccdc88b, Arih1, Gm20390, Gm20715, Abca1, Proser1, Zzef1,
Kansl1, Slc11a1, Gdf9, Gbp11, Ifi207, Btbd8, Stk11, Eeig1, Slc15a3, Gm28047, Tmem65, Ufd1, Foxj2, Cox5b, Tdrd3, Armc10, Eif2s3x, Orm3, Slc44a1, Mib2, Uap1, Tars3, Ddx21, Rnf151, Arid4a,
Ncor2, Nck1, Naip5, Mbd6, Amz1, Ptbp1, Arg2, Fbxo6, Prrg4, Tmem260, Rrm2b, Cdc40, Rin3, Spc24, Cd37, Tfb2m, Eif2b2, Cnnm3, Nacc2, Slbp, Pcid2, Pole4, 4933430I17Rik, Pgk1, Clec4a1,
Usp3, Dhdh, Cd72, Ttc39a, Rps6kc1, Wdr83os, Med28, Itprip, Rptor, Frmd4a, Megf9, Klhl35, Acox1, Mospd3, Hmgb1, Itgb1, Katnal2, Tubb2b, Rchy1, Tufm, Lrrc49, Brd1, Nr2f6, Bms1, Pafah1b1,
Mpc2, Lrrc56, Dmxl2, Pank1, Ifrd1, Gorasp1, Ninj1, Pex13, Mpc1, Shkbp1, Helq, Rad23b, Txnrd2, Sdhaf2, Hspbap1, Smurf1, Natd1, Fbxo4, Hacl2, Arfrp1, Klhl28, Cdnf, 1810049J17Rik, Slc2a6, Fancg,
Zfyve1, Hsd17b14, Inca1, Lilra6, Palb2, Slc35d1, H2az1, Adamtsl5, Toe1, 4930595D18Rik, Rmnd5a, Plod3, Nadk, Cltc, Eny2, Sipa1l3, Mdh2, Il12b, Afg2a, Ulk1, Arsg, Mfn2, Cfap126, Wbp11, Nos2,
Spata1, Nr4a3, Tob2, Epo, Mcph1, Pdcd4, Tradd, Usp37, Xylt1, Ndufc1, Gm14399, Prkch, Mid1ip1, Elmo2, Cd164, Etfa, Bmpr1a, Mrpl3, Sft2d2, Rnmt, Uros, Gm10306, Cycs, Mrpl22, Pcbp1,
Zfp526, Birc3, H4c1, Afg1l, Rpl24, Rnft1, Ints6, Cep70, Zdhhc14, Ptgr2, Garin5a, Tor3a, Atp13a4, Fdft1, Homez, Apobec3, Pwwp2b, Smagp, Mtarc2, Rpl7a, Rnf113a1, Gnb2, Acsl3, Map3k4, Esrra,
Traf1, Zc3hc1, Vmp1, Psma3, Sco1, Inpp4b, Tbc1d9b, Nop16, Zfpm1, Il6, Ube2q2, Ccdc57, Mrps18a, Casp16, Zbtb6, Psmb10, Dpp9, Slc29a2, Aldh7a1, Zdhhc7, Dhrs11, Plpp1, Coq7, Ebag9, Lrrc75a,
Rbm14, Pebp1, Patz1, Wdr4, Srebf1, Cebpg, Ndufa12, Klk1b16, Fndc3a, Acaca, Mis18a, Cyth1, Sptlc2, Il23a, Eif2a, Bnip1, E4f1, Mgst2, Colec12, Plcb2, Nipa2, Mdm4, Scd2, Tnip1, Aff1,
Kpnb1, Gmfg, Cenatac, Matk, Naa20, Sgsm1, Ndufaf4, Wdr36, G6pc3, Tagap, Prkag1, Btf3, Eps15, Kcnab1, 6330409D20Rik, Irak2, Acsl4, Nhp2, Por, Spata6l, Atg101, Mtnd6, Vmac, Nanos2, Lpcat3,
Hsp90aa1, Aldh8a1, Polr2a, Ccl9, Arid2, Rasl10a, Psma7, Dip2c, Mrpl57, Diaph3, Fsd1l, Lipe, Zmym5, Gpr84, Nr2c2, Znhit1, Hsd3b7, Letmd1, Ptbp3, Alad, Uspl1, Npas2, Chic2, Vamp8, Polr3d,
Mtmr2, Lilrb4a, Stat5b, Adcy7, Maml1, Gtf2ird2, Katnb1, Wdr3, Stx16, Tsc22d1, Med1, Myo6, Trak2, Cinp, Limk2, Gga1, Ankle1, Ublcp1, Cnst, Zfp706, H6pd, Tcerg1, Shb, Cetn4, Sgk1,
St8sia5, Rpl12, Tbc1d20, Cntd1, Pacrg, Myo1g, Commd5, Pcm1, Gins1, Gnaq, Suds3, Gm6899, Faap100, Guf1, Izumo1, Trmt2a, Lhx1, Fam90a1b, Cdk13, Tjp2, Sdf2, Rack1, Fam3c, Lgals8, Cd28,
Cdk4, Repin1, Numbl, Pde8a, D5Ertd579e, Rxrb, Bnip3, Pcgf5, Dhrs7, Aebp2, Cenpq, Uqcc6, Gm5617, Uqcrq, Mrpl15, Cebpd, Pola1, Plxnd1, Tmem273, Sestd1, Synj2, Lipn, Mphosph9, Armc9, Mblac2,
Jmjd6, Vegfa, Cisd2, Prss46, Hrh3, Slc25a35, Smarcd2, Arap1, Cd320, Tmem119, Ehd1, Polr3g, Zbtb7b, Dad1, Rev1, Stk36, Hdhd3, Trpv2, Des, Plekhb1, Ctu1, Dph2, Hsd17b10, Rreb1, Tbc1d25,
Pld1, Rab3il1, Pgp, Fstl1, Malsu1, Rapgef2, Mif4gd, Eed, Slc38a1, Lbp, Tmtc3, Pkn3, Rsl24d1, Sdf2l1, Cd82, Wdfy3, Zfp811, Isy1, Map2k2, Gpn3, St6gal1, Map3k8, Scrt1, Daam1, Zfp523,
Relt, Ppfia3, Gbp10, Gm7008, Vsir, Steap1, Zc3h14, Gabpb1, Rnf25, Ppt1, Emc4, Alkbh8, Mycbp, Dgkz, Prmt7, Cdk20, Apoo, Mrpl1, Cytip, Ippk, Mcoln1, Capns1, Azin1, Pank3, Sh2b1,
Uba52, Atat1, Prkn, Wdr55, Fntb, Dnajc4, Fosl2, Hlx, Mad1l1, Icam1, Sugct, Mmgt2, Rock2, Dctn5, Dedd, Phf13, Wdr83, Slc11a2, Smad7, Cyp2w1, Kcnk2, Tmem223, Fos, Senp1, Syngr1,
Ipo4, Gtpbp4, Mrps18c, Hspa1a, Fam43a, Ilrun, Snrk, Wdsub1, Ifitm6, Gm21992, Zbtb7a, Aig1, Hspb7, Pard6a, Slc25a10, Fkbp5, Rnf13, Dhrs3, Uck1, Bloc1s1, Whrn, Ier3ip1, Nudt18

Transcription factor: Nr1h2 (nuclear receptor subfamily 1, group H, member 2)
